Transcription factor: SIPA1 (signal-induced proliferation-associated 1)
Species: Homo sapiens
Database: TFLink, small- and large-scale evidence

Targets (117):
MNS1, ANKRD37, KCNJ1, TBCC, TOR2A, NNT, CXCL8, DENND3, API5, SLFN12, H2BC14, EIF4B, ARMC1, TRIM26, CST8, RCOR3, PPP1R15A, PDHX, TNIP2, WDR46, H2BC5, H2AC14, TAS1R3, GRIK2, TK1,
ADAMTS6, PTK2, H2AC11, H2AC21, FAM117A, HMMR, NGDN, EYS, PRPF38A, NEU1, SIPA1, AVL9, CYB5A, MMS19, TMX2, ANXA2R, TPX2, SLC12A8, CDC25C, FAM53C, TGIF2, EML2, LIN37, ADTRP, PIK3C3,
RALGDS, BTN2A1, MTF1, PQBP1, UBTD1, BLOC1S3, CEP97, IFT38, BRD8, PARP2, MOSPD3, TGFBI, MRPL2, DMAC2L, BICRAL, NUDCD2, ZNF850, DHX30, USF3, ORC1, NDUFAF8, CCNF, ZNF776, FEZ2, RGS20,
KLC4, CNBD1, TRAPPC6A, IQCH, PFDN6, KIF20A, CLMP, CLK1, H3C1, ACTRT3, TIMM17B, TEPSIN, TTYH3, DST, TAS1R2, USP2, CCDC91, OPTN, H2BC17, ZNF430, KAT7, AFMID, MED19, NFU1, ILF2,
CDH1, NDUFA2, MT-ND1, BTN3A3, ZNF225, AMBRA1, FUZ, PI4KB, PLOD2, EDA, MED25, CACNA1A, IL31RA, FAT1, TGFBR1, KCNK2, IK
